# PTW/PP1 phosphatase complex

Organism: Xenopus laevis
Source: Gene Ontology annotations
Aspect: cellular component
Evidence codes: ISS sequence or structural similarity

A protein serine/threonine phosphatase complex that contains a catalytic subunit (PPP1CA, PPP1CB or PPP1CC) and the regulatory subunits PPP1R10 (PNUTS), TOX4 and WDR82, and plays a role in the control of chromatin structure and cell cycle progression during the transition from mitosis into interphase.

Genes annotated directly: part of, ISS (6):
- tox4.L (TOX high mobility group box family member 4 L homeolog)
- ppp1r10.S (protein phosphatase 1 regulatory subunit 10 S homeolog)
- wdr82.L (WD repeat domain 82 L homeolog)
- ppp1cb.L (protein phosphatase 1, catalytic subunit, beta isozyme L homeolog)
- wdr82.S (WD repeat domain 82 S homeolog)
- tox4.S (TOX high mobility group box family member 4 S homeolog)

Identifier: GO:0072357
Parent terms: is a protein phosphatase type 1 complex
